# propylene metabolic process

Organism: Mus musculus
Source: Gene Ontology annotations
Aspect: biological process
Evidence codes: IDA direct assay

The chemical reactions and pathways involving propylene, an alkene produced by catalytic or thermal cracking of hydrocarbons or as a by-product of petroleum refining. It is used mainly in the preparation of alkylates for gasoline and in the production of polypropylene, acrylonitrile, propylene oxide and a number of other industrial chemicals.

Genes annotated directly (1):
- Grin1 (glutamate receptor, ionotropic, NMDA1 (zeta 1)): involved in, IDA (occurs in hippocampal neuron) PMID:21795692

Identifier: GO:0018964
Synonyms: propylene metabolism
Parent terms: is a xenobiotic metabolic process; is a olefin metabolic process
